GO term: tRNA (guanine) methyltransferase activity
Species: Canis lupus familiaris
Database: Gene Ontology annotations
Description: Catalysis of the reaction: S-adenosyl-L-methionine + guanosine in tRNA = S-adenosyl-L-homocysteine + tRNA containing methylguanine.
Identifier: GO:0016423
Synonyms: tRNA (guanosine) methyltransferase activity
Parent terms: is a tRNA methyltransferase activity; is a S-adenosylmethionine-dependent methyltransferase activity
Child terms with annotated genes: tRNA (guanine(46)-N7)-methyltransferase activity (1); tRNA (guanosine(9)-N1)-methyltransferase activity (3); tRNA (guanine(37)-N1)-methyltransferase activity (1); tRNA (guanosine(34)-2'-O-ribose)-methyltransferase activity (1); tRNA (guanine(18)-2'-O-ribose)-methyltransferase activity (1); tRNA (guanine(10)-N2)-methyltransferase activity (1); tRNA (guanine(26)-N2)-dimethyltransferase activity (1); tRNA (guanine(6)-N2)-methyltransferase activity (1); tRNA (guanine(7)-N2)-methyltransferase activity (1); tRNA (guanine(27)-N2)-dimethyltransferase activity (1)
Aspect: molecular function
Evidence codes: IBA biological aspect of ancestor; IEA electronic annotation

Genes annotated directly (6):
- TARBP1 (tRNA guanosine 2 -O-methyltransferase TARBP1): enables, IEA; IBA
- THUMPD2 (THUMP domain containing 2): enables, IBA; IEA
- THUMPD3 (THUMP domain 3 tRNA guanosine methyltransferase): enables, IBA; IEA
- TRMT1 (tRNA methyltransferase 1): enables, IEA
- TRMT11 (tRNA methyltransferase 11 homolog): enables, IEA
- TRMT1L (tRNA methyltransferase 1 like): enables, IEA; IBA

Further genes annotated to more specific terms (6):
- TRMT5 (tRNA methyltransferase 5)
- TRMT10A (tRNA methyltransferase 10A)
- TRMT10B (tRNA methyltransferase 10B)
- METTL1 (methyltransferase 1, tRNA methylguanosine)
- TRMT10C (tRNA methyltransferase 10C, mitochondrial RNase P subunit)
- FTSJ1 (FtsJ RNA 2'-O-methyltransferase 1)
